Organism: Drosophila melanogaster
Source: FlyEnrichr library GO Biological Process GeneRIF Predicted zscore
Set type: genes predicted for the term from their co-expression with genes already linked to it

Genes (31):
Slik, Pkn, RhoGEF2, Opa1, par-1, l(2)gd1, gig, disp, puc, Dark, cnk, spg, babo, Apc, Hcs, mib1, kibra, Sara, Sos, Gprk2, Hem, SCAR, Swip-1, SREBP, mTor,
mop, Uvrag, Kdm2, Ire1, Pi3K59F, Madm

Set: inositol phosphate biosynthetic process (GO:0032958)
